Organism: Mus musculus
Source: miEAA, GO Annotations indirect mature

microRNAs (96):
- mmu-miR-105
- mmu-miR-1192
- mmu-miR-122-5p
- mmu-miR-124-3p
- mmu-miR-129-1-3p
- mmu-miR-129-2-3p
- mmu-miR-130a-3p
- mmu-miR-130b-3p
- mmu-miR-136-5p
- mmu-miR-148a-3p
- mmu-miR-148b-3p
- mmu-miR-149-5p
- mmu-miR-150-5p
- mmu-miR-152-3p
- mmu-miR-15a-5p
- mmu-miR-181a-5p
- mmu-miR-186-5p
- mmu-miR-1896
- mmu-miR-1912-3p
- mmu-miR-194-5p
- mmu-miR-1958
- mmu-miR-1968-5p
- mmu-miR-1971
- mmu-miR-1981-5p
- mmu-miR-19a-3p
- mmu-miR-19b-3p
- mmu-miR-1b-5p
- mmu-miR-203-3p
- mmu-miR-223-3p
- mmu-miR-24-3p
- mmu-miR-26a-5p
- mmu-miR-291a-3p
- mmu-miR-294-3p
- mmu-miR-295-3p
- mmu-miR-297a-5p
- mmu-miR-297b-3p
- mmu-miR-301a-3p
- mmu-miR-301b-3p
- mmu-miR-302a-3p
- mmu-miR-302b-3p
- mmu-miR-302d-3p
- mmu-miR-3064-5p
- mmu-miR-3085-3p
- mmu-miR-3095-5p
- mmu-miR-3097-3p
- mmu-miR-30e-5p
- mmu-miR-327
- mmu-miR-329-3p
- mmu-miR-340-5p
- mmu-miR-343
- mmu-miR-344d-3p
- mmu-miR-344e-3p
- mmu-miR-3473c
- mmu-miR-34b-5p
- mmu-miR-362-3p
- mmu-miR-376c-3p
- mmu-miR-410-3p
- mmu-miR-466a-3p
- mmu-miR-466b-3p
- mmu-miR-466c-3p
- mmu-miR-466d-3p
- mmu-miR-466d-5p
- mmu-miR-466e-3p
- mmu-miR-466f-3p
- mmu-miR-466h-3p
- mmu-miR-466i-3p
- mmu-miR-466i-5p
- mmu-miR-466k
- mmu-miR-466l-5p
- mmu-miR-466m-3p
- mmu-miR-466o-3p
- mmu-miR-466p-3p
- mmu-miR-467g
- mmu-miR-495-3p
- mmu-miR-505-5p
- mmu-miR-5098
- mmu-miR-5101
- mmu-miR-5113
- mmu-miR-5127
- mmu-miR-539-5p
- mmu-miR-541-5p
- mmu-miR-574-5p
- mmu-miR-590-3p
- mmu-miR-592-5p
- mmu-miR-669f-3p
- mmu-miR-669n
- mmu-miR-693-3p
- mmu-miR-706
- mmu-miR-721
- mmu-miR-742-3p
- mmu-miR-743a-3p
- mmu-miR-743b-3p
- mmu-miR-760-5p
- mmu-miR-7b-5p
- mmu-miR-881-3p
- mmu-miR-9-5p

microRNA set: regulation of postsynaptic membrane neurotransmitter receptor levels (GO:0099072)
